# Glycosaminoglycan biosynthesis - chondroitin sulfate / dermatan sulfate

Organism: Homo sapiens
Source: miEAA, KEGG mature

microRNAs (331):
hsa-let-7b-5p, hsa-miR-1-3p, hsa-miR-106a-3p, hsa-miR-106a-5p, hsa-miR-106b-3p, hsa-miR-106b-5p, hsa-miR-10a-5p, hsa-miR-10b-5p, hsa-miR-1207-5p, hsa-miR-122-5p, hsa-miR-1226-3p, hsa-miR-1226-5p, hsa-miR-1228-5p, hsa-miR-1233-5p, hsa-miR-1238-3p, hsa-miR-124-3p, hsa-miR-124-5p, hsa-miR-1247-3p, hsa-miR-1250-3p, hsa-miR-1251-3p, hsa-miR-1255b-2-3p, hsa-miR-125b-5p, hsa-miR-126-5p, hsa-miR-1273h-5p, hsa-miR-1285-3p,
hsa-miR-129-5p, hsa-miR-1296-5p, hsa-miR-1301-3p, hsa-miR-1304-5p, hsa-miR-1305, hsa-miR-135b-3p, hsa-miR-144-5p, hsa-miR-147a, hsa-miR-148a-3p, hsa-miR-148b-3p, hsa-miR-149-3p, hsa-miR-149-5p, hsa-miR-152-3p, hsa-miR-153-5p, hsa-miR-154-5p, hsa-miR-1587, hsa-miR-15b-5p, hsa-miR-16-5p, hsa-miR-17-5p, hsa-miR-1825, hsa-miR-1827, hsa-miR-183-3p, hsa-miR-185-5p, hsa-miR-186-3p, hsa-miR-186-5p,
hsa-miR-18a-5p, hsa-miR-1910-3p, hsa-miR-192-5p, hsa-miR-193b-3p, hsa-miR-194-3p, hsa-miR-196a-3p, hsa-miR-197-3p, hsa-miR-1976, hsa-miR-199a-5p, hsa-miR-199b-5p, hsa-miR-19a-3p, hsa-miR-19b-3p, hsa-miR-20a-5p, hsa-miR-20b-5p, hsa-miR-21-5p, hsa-miR-2113, hsa-miR-215-5p, hsa-miR-221-3p, hsa-miR-2355-5p, hsa-miR-2467-3p, hsa-miR-25-3p, hsa-miR-25-5p, hsa-miR-26b-5p, hsa-miR-298, hsa-miR-29b-3p,
hsa-miR-3065-5p, hsa-miR-3074-5p, hsa-miR-30a-5p, hsa-miR-30b-3p, hsa-miR-30b-5p, hsa-miR-30c-1-3p, hsa-miR-30c-2-3p, hsa-miR-30c-5p, hsa-miR-30d-5p, hsa-miR-30e-5p, hsa-miR-3122, hsa-miR-3133, hsa-miR-3147, hsa-miR-3158-3p, hsa-miR-3158-5p, hsa-miR-3161, hsa-miR-3175, hsa-miR-3184-5p, hsa-miR-3185, hsa-miR-3187-5p, hsa-miR-3197, hsa-miR-32-5p, hsa-miR-3200-5p, hsa-miR-329-3p, hsa-miR-335-3p,
hsa-miR-335-5p, hsa-miR-338-3p, hsa-miR-339-5p, hsa-miR-34a-5p, hsa-miR-34c-5p, hsa-miR-3609, hsa-miR-361-3p, hsa-miR-3612, hsa-miR-3616-3p, hsa-miR-3617-5p, hsa-miR-362-3p, hsa-miR-3620-3p, hsa-miR-3620-5p, hsa-miR-363-3p, hsa-miR-3663-3p, hsa-miR-3663-5p, hsa-miR-3665, hsa-miR-367-3p, hsa-miR-3689a-3p, hsa-miR-3689b-3p, hsa-miR-3689c, hsa-miR-3689d, hsa-miR-369-3p, hsa-miR-370-3p, hsa-miR-3714,
hsa-miR-374a-5p, hsa-miR-374b-5p, hsa-miR-375-3p, hsa-miR-377-3p, hsa-miR-377-5p, hsa-miR-382-5p, hsa-miR-383-5p, hsa-miR-3910, hsa-miR-3913-5p, hsa-miR-3914, hsa-miR-3925-3p, hsa-miR-3941, hsa-miR-3978, hsa-miR-411-5p, hsa-miR-423-5p, hsa-miR-4251, hsa-miR-4255, hsa-miR-4257, hsa-miR-4259, hsa-miR-4282, hsa-miR-4291, hsa-miR-4306, hsa-miR-431-5p, hsa-miR-4310, hsa-miR-4329,
hsa-miR-4421, hsa-miR-4437, hsa-miR-4477a, hsa-miR-449a, hsa-miR-449b-5p, hsa-miR-4502, hsa-miR-450a-1-3p, hsa-miR-4533, hsa-miR-4537, hsa-miR-4635, hsa-miR-4640-3p, hsa-miR-4644, hsa-miR-4649-3p, hsa-miR-4674, hsa-miR-4684-3p, hsa-miR-4684-5p, hsa-miR-4688, hsa-miR-4691-5p, hsa-miR-4696, hsa-miR-4711-3p, hsa-miR-4719, hsa-miR-4721, hsa-miR-4722-3p, hsa-miR-4722-5p, hsa-miR-4726-3p,
hsa-miR-4728-5p, hsa-miR-4733-5p, hsa-miR-4736, hsa-miR-4744, hsa-miR-4763-3p, hsa-miR-4767, hsa-miR-4768-3p, hsa-miR-4786-3p, hsa-miR-4793-3p, hsa-miR-4795-5p, hsa-miR-4796-3p, hsa-miR-483-3p, hsa-miR-484, hsa-miR-486-3p, hsa-miR-495-5p, hsa-miR-497-3p, hsa-miR-5008-5p, hsa-miR-500a-3p, hsa-miR-506-3p, hsa-miR-5093, hsa-miR-510-3p, hsa-miR-515-5p, hsa-miR-5186, hsa-miR-5189-3p, hsa-miR-5189-5p,
hsa-miR-5193, hsa-miR-5196-3p, hsa-miR-5197-5p, hsa-miR-519d-3p, hsa-miR-519d-5p, hsa-miR-519e-5p, hsa-miR-520g-3p, hsa-miR-520h, hsa-miR-526b-3p, hsa-miR-541-3p, hsa-miR-548ah-5p, hsa-miR-548c-3p, hsa-miR-5582-5p, hsa-miR-5692a, hsa-miR-5692b, hsa-miR-5692c, hsa-miR-5695, hsa-miR-5699-3p, hsa-miR-570-3p, hsa-miR-574-5p, hsa-miR-592, hsa-miR-593-3p, hsa-miR-595, hsa-miR-597-5p, hsa-miR-599,
hsa-miR-603, hsa-miR-607, hsa-miR-6075, hsa-miR-6086, hsa-miR-612, hsa-miR-6125, hsa-miR-6131, hsa-miR-6134, hsa-miR-615-3p, hsa-miR-616-3p, hsa-miR-627-3p, hsa-miR-629-3p, hsa-miR-635, hsa-miR-641, hsa-miR-650, hsa-miR-6507-3p, hsa-miR-6507-5p, hsa-miR-651-3p, hsa-miR-6510-5p, hsa-miR-6511a-5p, hsa-miR-6512-3p, hsa-miR-6513-5p, hsa-miR-654-5p, hsa-miR-655-5p, hsa-miR-657,
hsa-miR-658, hsa-miR-660-3p, hsa-miR-661, hsa-miR-665, hsa-miR-670-3p, hsa-miR-671-3p, hsa-miR-671-5p, hsa-miR-6715a-3p, hsa-miR-6720-5p, hsa-miR-6721-5p, hsa-miR-6727-3p, hsa-miR-6731-5p, hsa-miR-6743-5p, hsa-miR-6747-3p, hsa-miR-6749-3p, hsa-miR-6753-5p, hsa-miR-6756-5p, hsa-miR-6759-3p, hsa-miR-6761-5p, hsa-miR-6765-3p, hsa-miR-6765-5p, hsa-miR-6766-5p, hsa-miR-6774-5p, hsa-miR-6776-3p, hsa-miR-6777-3p,
hsa-miR-6778-5p, hsa-miR-6779-5p, hsa-miR-6780a-5p, hsa-miR-6783-5p, hsa-miR-6785-5p, hsa-miR-6788-5p, hsa-miR-6792-3p, hsa-miR-6798-3p, hsa-miR-6799-5p, hsa-miR-6807-5p, hsa-miR-6808-5p, hsa-miR-6818-3p, hsa-miR-6818-5p, hsa-miR-6824-5p, hsa-miR-6825-5p, hsa-miR-6832-5p, hsa-miR-6843-3p, hsa-miR-6844, hsa-miR-6848-3p, hsa-miR-6851-5p, hsa-miR-6860, hsa-miR-6867-5p, hsa-miR-6871-3p, hsa-miR-6872-3p, hsa-miR-6883-5p,
hsa-miR-6893-3p, hsa-miR-6893-5p, hsa-miR-6895-3p, hsa-miR-7-1-3p, hsa-miR-7-2-3p, hsa-miR-7106-5p, hsa-miR-7113-5p, hsa-miR-7150, hsa-miR-7152-5p, hsa-miR-7154-3p, hsa-miR-7157-5p, hsa-miR-7160-5p, hsa-miR-765, hsa-miR-766-3p, hsa-miR-767-5p, hsa-miR-7703, hsa-miR-7977, hsa-miR-8055, hsa-miR-8064, hsa-miR-8085, hsa-miR-8485, hsa-miR-873-3p, hsa-miR-887-5p, hsa-miR-9-5p, hsa-miR-92a-3p,
hsa-miR-92b-3p, hsa-miR-93-5p, hsa-miR-939-3p, hsa-miR-940, hsa-miR-9500, hsa-miR-98-5p
